# transmitter-gated ion channel activity (GO:0022824)

Organism: Caenorhabditis elegans
Source: WormEnrichr library Coexpression Predicted GO Molecular Function 2018
Set type: genes predicted for the term from their co-expression with genes already linked to it

Genes (200):
unc-25, cmk-1, cpna-4, twk-43, cha-1, lgc-39, pdfr-1, glc-3, capa-1, ccb-1, dop-3, dgk-1, glr-3, mgl-2, mec-1, M03C11.1, ser-2, twk-29, trp-2, unc-80, tig-2, gbb-1, lgc-30, egl-47, tom-1,
npr-3, cat-1, acr-12, unc-13, kvs-1, aex-3, amt-3, klp-13, gpa-3, snt-4, lgc-36, gar-2, deg-3, lgc-58, klu-1, lgc-4, kcnl-1, lim-4, mec-17, npr-4, gar-3, mod-1, unc-103, kin-29, mec-2,
eat-4, ida-1, egl-2, sad-1, cccp-1, lgc-57, avr-14, exc-7, unc-73, F43C9.2, mec-4, unc-7, cka-2, lgc-55, ncx-4, ubc-17, tba-5, unc-77, seb-3, flp-9, npr-18, mgl-3, cho-1, ceh-17, trk-1,
osm-5, cdkl-1, kvs-2, pag-3, kcnl-3, tbc-18, mec-3, acr-14, snt-1, ckr-2, unc-16, pde-1, F10E7.9, unc-2, inx-1, aex-6, sra-12, unc-36, gar-1, acr-15, twk-17, lgc-38, unc-14, kvs-3, ser-3,
ubc-21, plc-1, dop-5, lgc-41, ncx-5, cal-4, slo-2, ckk-1, flp-18, sulp-1, npr-28, camt-1, nmr-1, sbt-1, jnk-1, tmc-1, nhr-6, cest-19, unc-8, tbc-8, unc-86, acr-9, klp-4, lgc-56, mec-10,
F21D12.3, mec-7, kcc-2, daf-7, lgc-46, unc-47, acr-19, kcnl-2, gpa-7, mps-1, trp-1, dop-1, ptp-3, gpa-2, sta-1, glr-5, klu-2, unc-58, kcnl-4, tag-180, egl-21, clip-1, ser-7, pde-4, snt-7,
daf-37, mapk-15, unc-18, syd-1, shk-1, abts-3, tyra-2, unc-49, H10E21.5, dyn-1, hif-1, tax-6, egl-3, che-7, marc-5, shw-1, aat-5, tyra-3, gbb-2, egl-36, tpa-1, unc-9, npr-16, cpna-5, slo-1,
unc-104, npr-27, arrd-17, rab-3, gpcp-1, rab-37, snt-3, lron-14, unc-10, glr-1, pitp-1, unc-31, flp-1, gnrr-4, gpa-14, irk-1, unc-43, dop-2, ptl-1, acr-2, exp-2, shl-1, scd-2, tbc-16, kin-2
